Organism: Mus musculus
Source: Gene Ontology annotations
Aspect: molecular function
Evidence codes: IEA electronic annotation; ISO sequence orthology

Genes annotated directly (1):
- Pltp: enables, IEA; ISO

GO term: diacylglyceride transfer activity
Directly binding to diacylglyceride and delivering it either to an acceptor molecule or to a specific location.
Identifier: GO:0140337
Synonyms: diacylglyceride carrier activity
Parent terms: is a lipid transfer activity
